Gene group: Inosine monophosphate dehydrogenase family (IMPDH)
Species: Homo sapiens
Database: HGNC gene groups
Description: Inosine-5′-monophosphate dehydrogenase (IMPDH) is an essential enzyme in purine biosynthesis where it catalyzes the first committed step in GTP synthesis. In humans, there are two isoforms of IMPDH that share 84% sequence identity: IMPDH2 is up-regulated in proliferating cells while IMPDH1 plays a housekeeping role and is expressed in most tissues. Missense mutations in both genes lead to disease in humans. Mutations in IMPDH1 result in autosomal dominant blindness in the form of retinitis pigmentosa (RP) or Leber congenital amaurosis (LCA). Mutations in IMPDH2 are associated with severe juvenile neuropathies. References: PMID:35191957, PMID:1969416.
Identifier: HGNC group 3454
Parent terms: subgroup of IMPDH/GMPR family

Members (2):
- IMPDH1 (inosine monophosphate dehydrogenase 1)
- IMPDH2 (inosine monophosphate dehydrogenase 2)
